abnormal mammary gland pattern
Mus musculus, Mouse Genome Informatics, Mammalian Phenotype annotations of single-gene genotypes

aberration in the spacing and arrangement of mammary glands that differentiate during early embryogenesis as it relates to the norm for the species

Identifier: MP:0009720
Parent terms: is a abnormal mammary gland development
Child terms with annotated genes: ectopic mammary gland (1)

Genes whose perturbation gives this phenotype (1):
- Nrg3 (neuregulin 3): Nrg3<ska>/Nrg3<ska> PMID:10723730
